Relations of Homo sapiens SAR1A in MSigDB transcription factor motif sets, through Pathway Commons

SAR1A has its expression controlled by ELK1; MAZ; SP1.